# positive regulation of cell cycle checkpoint

Organism: Homo sapiens
Source: Harmonizome dataset GO Biological Process Annotations 2015
Set type: biological process

Any process that activates or increases the frequency, rate or extent of cell cycle checkpoint. (Gene Ontology, GO_1901978)

Genes (9):
- PROX1 (prospero homeobox 1)
- PCID2 (PCI domain containing 2)
- XRCC3 (X-ray repair cross complementing 3)
- CCAR2 (cell cycle and apoptosis regulator 2)
- DYNC1LI1 (dynein cytoplasmic 1 light intermediate chain 1)
- MAD2L1 (mitotic arrest deficient 2 like 1)
- NDRG1 (N-myc downstream regulated 1)
- GEN1 (GEN1 structure-specific endonuclease)
- TPR (translocated promoter region, nuclear basket protein)

Link: http://amigo.geneontology.org/amigo/term/GO:1901978
